microRNA set: thigmotaxis
Species: Homo sapiens
Database: miEAA, miRPathDB GO Biological process mature

microRNAs (1):
- hsa-miR-9-5p
